Organism: Homo sapiens
Source: Rat Genome Database disease ontology annotations
Evidence codes: EXP inferred from experiment; IAGP association of genotype and phenotype; IDA direct assay; IEP expression pattern

Genes annotated directly (22):
- IL1A (interleukin 1 alpha): IEP PMID:8444271
- ICAM1 (intercellular adhesion molecule 1): IAGP PMID:14557478
- IGF1 (insulin like growth factor 1): IEP PMID:22159761
- SCD (stearoyl-CoA desaturase): EXP from CTD PMID:17614770
- SERPINE1 (serpin family E member 1): severity, IEP PMID:22385289
- IL23R (interleukin 23 receptor): susceptibility, IAGP PMID:18073300
- TSHR (thyroid stimulating hormone receptor): EXP from CTD PMID:31705858; IAGP PMID:22673349 | severity, IDA PMID:20237164
- CTLA4 (cytotoxic T-lymphocyte associated protein 4): IAGP PMID:16893393 | severity, IEP PMID:19734241
- PTGS2 (prostaglandin-endoperoxide synthase 2): EXP from CTD PMID:17614770
- PPARG (peroxisome proliferator activated receptor gamma): IEP PMID:14588098
- IL10 (interleukin 10): IAGP PMID:21067483; IEP PMID:11753760
- TNF (tumor necrosis factor): IAGP PMID:16191343; IEP PMID:8444271 | susceptibility, IAGP PMID:15219383
- PTPN22 (protein tyrosine phosphatase non-receptor type 22): IAGP PMID:17608818
- CCL2 (C-C motif chemokine ligand 2): IEP PMID:18284633
- IL18 (interleukin 18): treatment, IEP PMID:12689659
- KIF1A (kinesin family member 1A): IEP PMID:26451909
- CA1 (carbonic anhydrase 1): IDA PMID:26034078
- IL1RN (interleukin 1 receptor antagonist): severity, IEP PMID:12186498 | susceptibility, IAGP PMID:19702713
- IL3 (interleukin 3): IAGP PMID:20332709
- IL2 (interleukin 2): IDA PMID:2786308
- IFNG (interferon gamma): IEP PMID:8444271
- CAT (catalase): IEP PMID:20394549 | treatment, IEP PMID:15158621

Shown not to apply (2):
- IL23R : no association, IAGP PMID:22663548
- CTLA4 : no association, IAGP PMID:22663548

Disease: Graves ophthalmopathy
An autoimmune disease of eyes, ear, nose and throat that is characterized by upper eyelid retraction, lid lag, swelling, redness, conjunctivitis, and bulging eyes.
Identifier: DOID:0081120
Synonyms: Congestive Ophthalmopathy; Dysthyroid Ophthalmopathy; Edematous Ophthalmopathy; Infiltrative Ophthalmopathy; Myopathic Ophthalmopathy; Thyroid Associated Ophthalmopathy
Parent terms: is a autoimmune disease of eyes, ear, nose and throat; is a Graves' disease; is a Hereditary Eye Diseases
